Organism: Schizosaccharomyces pombe
Source: Gene Ontology annotations
Aspect: molecular function
Evidence codes: IEA electronic annotation

Genes annotated directly (2):
- cta3: enables, IEA
- SPOM_SPCC1672.11C: enables, IEA

Further genes annotated to more specific terms (5):
- ccc2 (Cu(2+) transporting ATPase Ccc2)
- pmc1
- pma1 (P3-type proton ATPase Pma1)
- pmr1
- pma2 (P3-type proton ATPase Pma2)

GO term: P-type ion transporter activity
Enables the transfer of a solute or solutes from one side of a membrane to the other according to the reaction: ATP + H2O = ADP + phosphate, to directly drive the transport of ions across a membrane. The reaction is characterized by the transient formation of a high-energy aspartyl-phosphoryl-enzyme intermediate.
Identifier: GO:0015662
Synonyms: ATPase activity, coupled to transmembrane movement of ions, phosphorylative mechanism; P-type ATPase activity
Parent terms: is a P-type transmembrane transporter activity
Child terms with annotated genes: P-type calcium transporter activity (2); P-type proton-exporting transporter activity (3); P-type sodium transporter activity (1); P-type potassium transmembrane transporter activity (1); P-type monovalent copper transporter activity (1)
